Organism: Homo sapiens
Source: Harmonizome dataset MiRTarBase microRNA Targets
Set type: microRNA
Association: target gene-microRNA associations from low-throughput or high-throughput microRNA targeting studies
Measurement: association by data aggregation

Genes (25):
BAP1 BCL2 ELMO2 EP300 ERBIN HOXB5 KLF11 KLHL20 MYC OSTF1 PTPRD RASSF2 RERE RIN2 SEPTIN7 SHC1 SOX2 TCF7L1 VAC14 WASF3 WDR37 XIAP ZEB1 ZEB2 ZFPM2

Gene set: hsa-miR-429
microRNA 429. microRNAs (miRNAs) are short (20-24 nt) non-coding RNAs that are involved in post-transcriptional regulation of gene expression in multicellular organisms by affecting both the stability and translation of mRNAs. miRNAs are transcribed by RNA polymerase II as part of capped and polyadenylated primary transcripts (pri-miRNAs) that can be either protein-coding or non-coding. The primary transcript is cleaved by the Drosha ribonuclease III enzyme to produce an approximately 70-nt stem-loop precursor miRNA (pre-miRNA), which is further cleaved by the cytoplasmic Dicer ribonuclease to generate the mature miRNA and antisense miRNA star (miRNA*) products. The mature miRNA is incorporated into a RNA-induced silencing complex (RISC), which recognizes target mRNAs through imperfect base pairing with the miRNA and most commonly results in translational inhibition or destabilization of the target mRNA. The RefSeq represents the predicted microRNA stem-loop. [provided by RefSeq, Sep 2009] (NCBI Entrez Gene Database, 554210)
Link: http://mirtarbase.mbc.nctu.edu.tw/php/detail.php?mirtid=MIRT000048
